# adaxial cell

Organism: Danio rerio
Source: FishEnrichr library Anatomy GeneRIF
Set type: genes linked to the term through PubMed papers that mention both

Genes (9):
- dyrk2 (dual specificity tyrosine phosphorylation regulated kinase 2)
- ccdc80 (coiled-coil domain containing 80)
- lbx2 (ladybird homeobox 2)
- hapln1a (hyaluronan and proteoglycan link protein 1a)
- scube3 (signal peptide, CUB domain, EGF-like 3)
- sox6 (SRY-box transcription factor 6)
- prdm1a (PR domain containing 1a, with ZNF domain)
- 192346
- akap12b (A-kinase anchoring protein 12b)
